microRNA set: GO0051493 regulation of cytoskeleton organization
Species: Mus musculus
Database: miEAA, miRWalk GO mature

microRNAs (13):
mmu-miR-124-3p, mmu-miR-136-5p, mmu-miR-15a-5p, mmu-miR-17-5p, mmu-miR-181a-5p, mmu-miR-183-5p, mmu-miR-26a-5p, mmu-miR-297a-5p, mmu-miR-301b-3p, mmu-miR-340-5p, mmu-miR-34b-5p, mmu-miR-362-5p, mmu-miR-425-5p
